miR-376c-3p
Mus musculus, TargetScan Mouse

Method: predicted from conserved seed matches in 3' UTRs; 8mer sites are usually the strongest, then 7mer-m8 and 7mer-A1

Predicted targets whose best site is 7mer-1a (49):
- Adipor1 (adiponectin receptor 1)
- Akap10 (A kinase anchor protein 10)
- Arhgap5 (Rho GTPase activating protein 5)
- Atxn1l (ataxin 1-like)
- B3gat2 (beta-1,3-glucuronyltransferase 2)
- Braf (B-Raf proto-oncogene, serine/threonine kinase)
- Brd4 (bromodomain containing 4)
- Casz1 (castor zinc finger 1)
- Creb1 (cAMP responsive element binding protein 1)
- Crispld2 (cysteine-rich secretory protein LCCL domain containing 2)
- Dcn (decorin)
- Dync1li2 (dynein, cytoplasmic 1 light intermediate chain 2)
- Fam81a (family with sequence similarity 81, member A)
- Fbxo30 (F-box protein 30)
- Gmpr (guanosine monophosphate reductase)
- Grb2 (growth factor receptor bound protein 2)
- Hs3st3b1 (heparan sulfate (glucosamine) 3-O-sulfotransferase 3B1)
- Ipo7 (importin 7)
- Itga8 (integrin alpha 8)
- Itprid2 (ITPR interacting domain containing 2)
- Kcna4 (potassium voltage-gated channel, shaker-related subfamily, member 4)
- Kdelr2 (KDEL (Lys-Asp-Glu-Leu) endoplasmic reticulum protein retention receptor 2)
- Ky (kyphoscoliosis peptidase)
- Lonrf1 (LON peptidase N-terminal domain and ring finger 1)
- Lsamp (limbic system-associated membrane protein)
- Mdm4 (MDM4 regulator of p53)
- Mok (MOK protein kinase)
- Mrps25 (mitochondrial ribosomal protein S25)
- Mtf2 (metal response element binding transcription factor 2)
- Nsun4 (NOL1/NOP2/Sun domain family, member 4)
- Pde5a (phosphodiesterase 5A, cGMP-specific)
- Phf20 (PHD finger protein 20)
- Ptprb (protein tyrosine phosphatase receptor type B)
- Rab1a (RAB1A, member RAS oncogene family)
- Rab2a (RAB2A, member RAS oncogene family)
- Rbm26 (RNA binding motif protein 26)
- Rlim (ring finger protein, LIM domain interacting)
- Rnf13 (ring finger protein 13)
- Setd1b (SET domain containing 1B)
- Snx18 (sorting nexin 18)
- Sp4 (trans-acting transcription factor 4)
- Srek1 (splicing regulatory glutamine/lysine-rich protein 1)
- Sytl2 (synaptotagmin-like 2)
- Tbc1d4 (TBC1 domain family, member 4)
- Vapb (vesicle-associated membrane protein, associated protein B and C)
- Vopp1 (vesicular, overexpressed in cancer, prosurvival protein 1)
- Wbp4 (WW domain binding protein 4)
- Xbp1 (X-box binding protein 1)
- Ywhaq (tyrosine 3-monooxygenase/tryptophan 5-monooxygenase activation protein theta)

Predicted targets whose best site is 7mer-m8 (85):
- Lcor (ligand dependent nuclear receptor corepressor)
- Dll1 (delta like canonical Notch ligand 1)
- Xkr6 (XK related 6)
- Hivep2 (human immunodeficiency virus type I enhancer binding protein 2)
- Cables1 (CDK5 and Abl enzyme substrate 1)
- Tafa1 (TAFA chemokine like family member 1)
- Hoxb6 (homeobox B6)
- Tiam1 (T cell lymphoma invasion and metastasis 1)
- Rorb (RAR-related orphan receptor beta)
- Cux1 (cut-like homeobox 1)
- Etnk2 (ethanolamine kinase 2)
- Glp1r (glucagon-like peptide 1 receptor)
- Onecut1 (one cut domain, family member 1)
- Fam174a (family with sequence similarity 174, member A)
- Senp1 (SUMO1/sentrin specific peptidase 1)
- Cntn4 (contactin 4)
- Crebbp (CREB binding protein)
- Srgap1 (SLIT-ROBO Rho GTPase activating protein 1)
- Pde8b (phosphodiesterase 8B)
- Cbx4 (chromobox 4)
- Mef2c (myocyte enhancer factor 2C)
- Abca1 (ATP-binding cassette, sub-family A member 1)
- Rarb (retinoic acid receptor, beta)
- Acsl1 (acyl-CoA synthetase long-chain family member 1)
- Cttnbp2nl (CTTNBP2 N-terminal like)
- Tgfb2 (transforming growth factor, beta 2)
- Cnot1 (CCR4-NOT transcription complex, subunit 1)
- Scube3 (signal peptide, CUB domain, EGF-like 3)
- Klhl29 (kelch-like 29)
- Sgms1 (sphingomyelin synthase 1)
- Cnih2 (cornichon family AMPA receptor auxiliary protein 2)
- Olfml1 (olfactomedin-like 1)
- Phip (pleckstrin homology domain interacting protein)
- Eif4e (eukaryotic translation initiation factor 4E)
- Slc4a8 (solute carrier family 4 (anion exchanger), member 8)
- Adam22 (a disintegrin and metallopeptidase domain 22)
- Sdccag8 (serologically defined colon cancer antigen 8)
- Sox6 (SRY (sex determining region Y)-box 6)
- Ehd3 (EH-domain containing 3)
- Uts2 (urotensin 2)
- Slc44a1 (solute carrier family 44, member 1)
- Smarca1 (SNF2 related chromatin remodeling ATPase 1)
- Slc1a2 (solute carrier family 1 (glial high affinity glutamate transporter), member 2)
- Flt3 (FMS-like tyrosine kinase 3)
- Ablim3 (actin binding LIM protein family, member 3)
- Eloa (elongin A)
- Nfat5 (nuclear factor of activated T cells 5)
- Ccdc141 (coiled-coil domain containing 141)
- Ppp2r5a (protein phosphatase 2, regulatory subunit B', alpha)
- Klhl28 (kelch-like 28)
- Arnt (aryl hydrocarbon receptor nuclear translocator)
- Satb2 (special AT-rich sequence binding protein 2)
- Erp44 (endoplasmic reticulum protein 44)
- Igf1r (insulin-like growth factor I receptor)
- Set (SET nuclear proto-oncogene)
- Ablim1 (actin-binding LIM protein 1)
- Rdh10 (retinol dehydrogenase 10 (all-trans))
- Shank3 (SH3 and multiple ankyrin repeat domains 3)
- Tmem132c (transmembrane protein 132C)
- Entpd7 (ectonucleoside triphosphate diphosphohydrolase 7)
- Hacd2 (3-hydroxyacyl-CoA dehydratase 2)
- Otud4 (OTU domain containing 4)
- Fam170b (family with sequence similarity 170, member B)
- Kdm5b (lysine demethylase 5B)
- Frmd3 (FERM domain containing 3)
- Rad51d (RAD51 paralog D)
- Grk3 (G protein-coupled receptor kinase 3)
- Cdh11 (cadherin 11)
- Cavin2 (caveolae associated 2)
- Opcml (opioid binding protein/cell adhesion molecule-like)
- Slc25a16 (solute carrier family 25 (mitochondrial carrier, Graves disease autoantigen), member 16)
- Tox (thymocyte selection-associated high mobility group box)
- Meis2 (Meis homeobox 2)
- Gpm6a (glycoprotein m6a)
- Ppp6r3 (protein phosphatase 6, regulatory subunit 3)
- Hoxb7 (homeobox B7)
- Neurod6 (neurogenic differentiation 6)
- Satb1 (special AT-rich sequence binding protein 1)
- Ccdc178 (coiled coil domain containing 178)
- Fbxo32 (F-box protein 32)
- Rims1 (regulating synaptic membrane exocytosis 1)
- Tab2 (TGF-beta activated kinase 1/MAP3K7 binding protein 2)
- Herc3 (hect domain and RLD 3)
- Bhlhe22 (basic helix-loop-helix family, member e22)
- Kif26a (kinesin family member 26A)

Predicted targets whose best site is 8mer (138):
Rftn2 Cdk12 Ccdc38 Parp4 Adamtsl1 Arid2 Sdc2 Cenpo Alcam Lrwd1 Pfkfb2 Tesk2 Hsdl1 Sbno2 Nr2f2 Kcnmb2 Abhd2 Zfp146 Aox2 Nova1 Rragd Anln Arid4a Pygo1 Map3k2
Prr12 Syf2 Kcnb2 Hif1a B3gnt9 Pcbp2 Gabrg2 Agps Sorbs1 Dcaf7 Cyrib Ptbp2 Calb1 Pcyt1b Tspan2 Cacnb2 Nfib Fbxo28 Arl6ip6 Pls3 Tmem74 Tmem135 Hbegf Slc25a43 Sh2d1a
Cpeb4 Ntng1 Bahcc1 Zswim6 Emc4 Sncb Cpeb3 Klhl2 Cdk5rap2 Zfp746 Srp19 Ncoa1 Galnt3 Rasal2 Nr2f1 Tgfbr3 En2 Wdr44 Lix1l Tmem255a Col8a1 Zscan29 Insyn2a Mfap3l Phf6
Psmd7 Nrk Cct6b Dennd4a Atp2b4 Esf1 Bmpr2 Nexmif Grik3 Esrrg Synm Camk1d Ncam2 Vezf1 Cers6 Gabra4 Gabra1 Rtl4 Lbh Slc6a14 Asxl2 Rgs5 Asb1 Vldlr Fbxl22
Pura Zbtb7c Ppargc1b Pafah1b1 Arfgef1 Arfgef2 Rasgrp3 Naa30 Rgs7bp Wiz Bmp5 Cacna1g Ythdf1 Trub1 Fbn2 Adgrl3 Hipk2 Wnt3 Gulp1 Tent4a Mllt6 Glg1 Slc30a7 Gnaq Ptprd
Ttc33 Grip1 Rfx6 Edn1 Jade1 Susd6 Thsd7a 2510009E07Rik Ralgapa2 Fry Serpina11 Rgs17 Hhip
